# adenylate cyclase-modulating G protein-coupled receptor signaling pathway

Organism: Caenorhabditis elegans
Source: Gene Ontology annotations
Aspect: biological process
Evidence codes: IBA biological aspect of ancestor; IEA electronic annotation; IMP mutant phenotype

A G protein-coupled receptor signaling pathway in which the signal is transmitted via the activation or inhibition of adenylyl cyclase activity and a subsequent change in the intracellular concentration of cyclic AMP (cAMP).

Genes annotated directly (4):
- acy-1 (adenylate cyclase): involved in, IMP PMID:9526004
- acy-2 (adenylate cyclase): involved in, IMP PMID:9724641
- pdf-1 (Pigment dispersing factor homolog pdf-1): involved in, IMP (occurs in ASJ) PMID:30024377
- pdfr-1 (Calcitonin receptor-like protein 1): involved in, IMP (occurs in ASJ) PMID:30024377; IBA

Genes annotated directly: involved in, IBA (14):
dhrr-1 dop-1 gpa-1 gpa-10 gpa-11 gpa-12 gpa-13 gpa-14 gpa-15 gpa-18 gpa-5 gpa-6 gpa-8 seb-3

Genes annotated directly: involved in, IEA; IBA (7):
goa-1 gpa-16 gpa-2 gpa-3 gpa-4 gpa-7 odr-3

Further genes annotated to more specific terms (28):
acy-3 acy-4 C30A5.10 daf-37 daf-38 dop-3 dop-4 exc-12 F35H10.10 F47F2.1 fshr-1 gar-1 gar-2 gar-3 gpa-17 gsa-1 kin-1 kin-2 mgl-1 mgl-2 mgl-3 npr-3 octr-1 pde-4 pdf-2
ser-2 ser-5 tyra-2

Identifier: GO:0007188
Synonyms: adenylate cyclase-modulating GPCR signaling pathway; G protein signaling, coupled to cAMP nucleotide second messenger; G protein signaling, coupled to cyclic AMP nucleotide second messenger; G protein signalling, coupled to cAMP nucleotide second messenger; G protein signalling, coupled to cyclic AMP nucleotide second messenger; G-protein signaling, coupled to cAMP nucleotide second messenger
Parent terms: is a G protein-coupled receptor signaling pathway
Child terms with annotated genes: adenylate cyclase-activating G protein-coupled receptor signaling pathway (19); adenylate cyclase-inhibiting G protein-coupled receptor signaling pathway (15)
